microRNA set: manganese ion export across plasma membrane (GO:0140048)
Species: Mus musculus
Database: miEAA, GO Annotations indirect mature

microRNAs (8):
- mmu-miR-24-3p
- mmu-miR-425-5p
- mmu-miR-466d-5p
- mmu-miR-466i-5p
- mmu-miR-466k
- mmu-miR-466l-5p
- mmu-miR-758-3p
- mmu-miR-9-5p
